Organism: Homo sapiens
Source: Harmonizome dataset GO Biological Process Annotations 2023
Set type: biological process
Association: gene-biological process associations from curated gene annotations
Measurement: association by literature curation

Genes (138):
- ABCA12 (ATP binding cassette subfamily A member 12)
- ACTN2 (actinin alpha 2)
- ADIPOQ (adiponectin, C1Q and collagen domain containing)
- ANK1 (ankyrin 1)
- ANK2 (ankyrin 2)
- ANK3 (ankyrin 3)
- ASB3 (ankyrin repeat and SOCS box containing 3)
- ATP1B1 (ATPase Na+/K+ transporting subunit beta 1)
- ATP1B3 (ATPase Na+/K+ transporting subunit beta 3)
- BSG (basigin (Ok blood group))
- C2CD5 (C2 calcium dependent domain containing 5)
- CACNB2 (calcium voltage-gated channel auxiliary subunit beta 2)
- CACNB3 (calcium voltage-gated channel auxiliary subunit beta 3)
- CAV3 (caveolin 3)
- CCDC88A (coiled-coil and HOOK domain protein 88A)
- CD81 (CD81 molecule)
- CDH1 (cadherin 1)
- CLASP2 (cytoplasmic linker associated protein 2)
- CRB3 (crumbs cell polarity complex component 3)
- DENND4C (DENN domain containing 4C)
- DLG1 (discs large MAGUK scaffold protein 1)
- DPP10 (dipeptidyl peptidase like 10)
- DPP6 (dipeptidyl peptidase like 6)
- EFR3A (EFR3 homolog A)
- EFR3B (EFR3 homolog B)
- EHD1 (EH domain containing 1)
- EHD2 (EH domain containing 2)
- EHD3 (EH domain containing 3)
- EHD4 (EH domain containing 4)
- EMP2 (epithelial membrane protein 2)
- EPB41L3 (erythrocyte membrane protein band 4.1 like 3)
- EPHA2 (EPH receptor A2)
- EZR (ezrin)
- F11R (F11 receptor)
- FCHO2 (FCH and mu domain containing endocytic adaptor 2)
- FGF13 (fibroblast growth factor 13)
- FLNA (filamin A)
- FLOT1 (flotillin 1)
- FLOT2 (flotillin 2)
- FYB1 (FYN binding protein 1)
- FYB2 (FYN binding protein 2)
- GAK (cyclin G associated kinase)
- GAS6 (growth arrest specific 6)
- GORASP1 (golgi reassembly stacking protein 1)
- GORASP2 (golgi reassembly stacking protein 2)
- HYCC1 (hyccin PI4KA lipid kinase complex subunit 1)
- HYCC2 (hyccin PI4KA lipid kinase complex subunit 2)
- IKBKB (inhibitor of nuclear factor kappa B kinase subunit beta)
- INPP5K (inositol polyphosphate-5-phosphatase K)
- ITGB1BP1 (integrin subunit beta 1 binding protein 1)
- JUP (junction plakoglobin)
- KCNB1 (potassium voltage-gated channel subfamily B member 1)
- KCNB2 (potassium voltage-gated channel subfamily B member 2)
- KCNIP3 (potassium voltage-gated channel interacting protein 3)
- KCNIP4 (potassium voltage-gated channel interacting protein 4)
- LRP6 (LDL receptor related protein 6)
- LRPAP1 (LDL receptor related protein associated protein 1)
- MAP7 (microtubule associated protein 7)
- MRAP2 (melanocortin 2 receptor accessory protein 2)
- MYO5A (myosin VA)
- NECTIN3 (nectin cell adhesion molecule 3)
- NHERF1 (NHERF family PDZ scaffold protein 1)
- NHERF2 (NHERF family PDZ scaffold protein 2)
- NHERF4 (NHERF family PDZ scaffold protein 4)
- NKD2 (NKD inhibitor of Wnt signaling pathway 2)
- P2RY1 (purinergic receptor P2Y1)
- PACS1 (phosphofurin acidic cluster sorting protein 1)
- PACS2 (phosphofurin acidic cluster sorting protein 2)
- PACSIN1 (protein kinase C and casein kinase substrate in neurons 1)
- PALS1 (protein associated with LIN7 1, MAGUK p55 family member)
- PDZK1 (PDZ domain containing 1)
- PDZK1P1 (PDZ domain containing 1 pseudogene 1)
- PIGW (phosphatidylinositol glycan anchor biosynthesis class W)
- PIP5K1A (phosphatidylinositol-4-phosphate 5-kinase type 1 alpha)
- PKP2 (plakophilin 2)
- PKP3 (plakophilin 3)
- PLEKHF1 (pleckstrin homology and FYVE domain containing 1)
- PPIL2 (peptidylprolyl isomerase like 2)
- PRAM1 (PML-RARA regulated adaptor molecule 1)
- PRPH2 (peripherin 2)
- PSMD10 (proteasome 26S subunit, non-ATPase 10)
- PTCH1 (patched 1)
- RAB10 (RAB10, member RAS oncogene family)
- RAB11A (RAB11A, member RAS oncogene family)
- RAB12 (RAB12, member RAS oncogene family)
- RAB13 (RAB13, member RAS oncogene family)
- RAB34 (RAB34, member RAS oncogene family)
- RAB3A (RAB3A, member RAS oncogene family)
- RAB3B (RAB3B, member RAS oncogene family)
- RAB3C (RAB3C, member RAS oncogene family)
- RAB3D (RAB3D, member RAS oncogene family)
- RAB40A (RAB40A, member RAS oncogene family)
- RAB40AL (RAB40A like)
- RAB40B (RAB40B, member RAS oncogene family)
- RAB40C (RAB40C, member RAS oncogene family)
- RAB8A (RAB8A, member RAS oncogene family)
- RAB8B (RAB8B, member RAS oncogene family)
- RAMP1 (receptor activity modifying protein 1)
- RAMP2 (receptor activity modifying protein 2)
- RAMP3 (receptor activity modifying protein 3)
- RAP1A (RAP1A, member of RAS oncogene family)
- RAP2A (RAP2A, member of RAS oncogene family)
- RAPGEF2 (Rap guanine nucleotide exchange factor 2)
- RAPGEF6 (Rap guanine nucleotide exchange factor 6)
- RDX (radixin)
- ROCK1 (Rho associated coiled-coil containing protein kinase 1)
- ROCK2 (Rho associated coiled-coil containing protein kinase 2)
- S100A10 (S100 calcium binding protein A10)
- SCN3B (sodium voltage-gated channel beta subunit 3)
- SEC16A (SEC16 homolog A, endoplasmic reticulum export factor)
- SF3B4 (splicing factor 3b subunit 4)
- SLMAP (sarcolemma associated protein)
- SMURF1 (SMAD specific E3 ubiquitin protein ligase 1)
- SPTBN1 (spectrin beta, non-erythrocytic 1)
- SPTBN4 (spectrin beta, non-erythrocytic 4)
- STXBP1 (syntaxin binding protein 1)
- TESC (tescalcin)
- TMED2 (transmembrane p24 trafficking protein 2)
- TMEM150A (transmembrane protein 150A)
- TMEM88 (transmembrane protein 88)
- TNF (tumor necrosis factor)
- TNFRSF1A (TNF receptor superfamily member 1A)
- TNIK (TRAF2 and NCK interacting kinase)
- TRARG1 (trafficking regulator of GLUT4 (SLC2A4) 1 (gene/pseudogene))
- TSPAN14 (tetraspanin 14)
- TSPAN15 (tetraspanin 15)
- TSPAN33 (tetraspanin 33)
- TSPAN5 (tetraspanin 5)
- TTC7A (tetratricopeptide repeat domain 7A)
- TTC7B (tetratricopeptide repeat domain 7B)
- WDR72 (WD repeat domain 72)
- WNK3 (WNK lysine deficient protein kinase 3)
- ZDHHC2 (zDHHC palmitoyltransferase 2)
- ZDHHC22 (zDHHC palmitoyltransferase 22)
- ZDHHC23 (zDHHC palmitoyltransferase 23)
- ZDHHC3 (zDHHC palmitoyltransferase 3)
- ZDHHC7 (zDHHC palmitoyltransferase 7)
- ZFYVE27 (zinc finger FYVE-type containing 27)

Gene list: protein localization to plasma membrane
A process in which a protein is transported to, or maintained in, a specific location in the plasma membrane. (Gene Ontology, GO_0072659)
Link: http://amigo.geneontology.org/amigo/term/GO_0072659
